positive regulation of protein serine/threonine kinase activity
Mus musculus, miEAA, miRPathDB GO Biological process mature

microRNAs (2):
- mmu-miR-142a-5p
- mmu-miR-33-5p
